Organism: Homo sapiens
Source: Enrichr library Rare Diseases GeneRIF ARCHS4 Predictions
Set type: genes associated with a disease
Resource: https://www.ncbi.nlm.nih.gov/gene/about-generif

Genes (200):
IL13RA1, PXN, TFE3, DNASE1L1, STAT6, H6PD, SLC38A10, ENG, NIBAN2, TBC1D2B, AP5B1, ZYX, PECAM1, PLXND1, SLC12A4, ZDHHC5, LOXL2, EXT1, TGFB1, VASP, CAPN2, COL6A2, SBNO2, EFEMP2, SNX18,
FBN1, GRN, OGFR, RAB5C, CAVIN1, GRINA, TSPAN4, MYO9B, LATS2, PDCD1LG2, MCAM, FNDC3B, TRIP12, LRP10, FOSL2, NOTCH2, SH2B3, ISY1-RAB43, PPP1R18, TNS3, GNS, KIRREL1, LMNA, TAOK2, MICAL2,
LAMC1, ARHGEF2, PLEKHM2, WDR81, ARHGAP31, RRAS, GASK1B, ACSL1, TNIP1, RAPGEF1, CLMP, SMTN, IGF2R, CTDSP1, GSN, ADGRA2, MAP3K3, ANXA6, RXRA, MAN2B1, EMP1, DENND5A, FCGRT, ARHGEF11, SHC1,
SNX9, RCN3, JCAD, GAA, MGAT1, COL6A1, MYH9, EPAS1, NID1, MYOF, FAM20C, ECE1, MRC2, DDR2, FSTL1, CTSZ, DYSF, PNPLA6, LAMB1, ITGB1, WDR1, AKT1, PXDC1, COL4A2, LAMA4,
TRAM2, EHBP1L1, LASP1, SDF4, LAMB2, AHNAK, TPM4, LAMP1, SIRPA, FURIN, SEC61A1, TLR4, ZSWIM8, LTBP2, FLII, MYO1C, FN1, SPSB1, SNX33, NRP1, TRIM25, PNPLA2, CHPF2, TGOLN2, ADAM9,
CD81, MMP14, ACTN4, INF2, HSPG2, KANK2, PACSIN2, MXRA8, HDAC7, TMEM127, METRNL, MAFK, TNFRSF1A, CRTAP, PDGFRB, SLC16A3, BCL3, DAB2, MGAT4B, FLNA, ANTXR2, TNS2, PLEKHO2, NAGLU, ANXA11,
MVP, ANO6, MAPKAPK2, LRRC32, TRIM8, PARVA, CAV1, RRBP1, CD248, MSN, ELF4, ACVRL1, ACTN1, ITGB5, PPP1R12C, NEK7, GAS6, CKAP4, NUCB1, BMP1, EVC, TGFBR2, TLN1, PALM2AKAP2, TNS1,
CRIM1, TMBIM1, RAB35, EHD2, EHD4, VASN, PICALM, TIMP2, ATP2B4, IGFBP4, LRP1, PDGFB, MYL9, NDST1, CD151, PXDN, PLXNB2, CEBPB, CD93, HDLBP, COL6A3, GNAI2, ARAP1, HEG1, NCOR2

Gene set: Milroy disease
